Relations of Homo sapiens OLIG1 in curated interaction databases, through Pathway Commons

OLIG1 interacts with ACAD8 (BioGRID) [PMID 33961781]; CACNA1A (IntAct/BioGRID) [PMID 21078624]; CCNDBP1 (IntAct) [PMID 22453338]; CHD7 (BioGRID) [PMID 21532573]; DOK4 (IntAct/BioGRID) [PMID 25814554]; DOK5 (IntAct/BioGRID) [PMID 25814554]; ELSPBP1 (BioGRID) [PMID 15280210]; GRB2 (IntAct/BioGRID) [PMID 25814554]; GRB7 (IntAct/BioGRID) [PMID 25814554]; HCK (IntAct/BioGRID) [PMID 25814554]; HSH2D (IntAct/BioGRID) [PMID 25814554]; ID2 (BioGRID) [PMID 15280210]; ID4 (BioGRID) [PMID 15280210]; IFNA16 (IntAct) [PMID 33179750]; IL17F (IntAct) [PMID 33179750]; IL37 (IntAct) [PMID 33179750]; MRPL12 (IntAct/BioGRID) [PMID 21988832]; NCK1 (IntAct/BioGRID) [PMID 25814554]; NUMB (IntAct/BioGRID) [PMID 25814554]; PIK3R3 (IntAct/BioGRID) [PMID 25814554]; PSMD14 (IntAct/BioGRID) [PMID 21988832]; PTPN6 (IntAct/BioGRID) [PMID 25814554]; RASA1 (IntAct/BioGRID) [PMID 25814554]; RIGI (BioGRID) [PMID 32513696]; SH2D1A (IntAct/BioGRID) [PMID 25814554].
OLIG1 interacts with SH2D1B (IntAct/BioGRID) [PMID 25814554]; SH2D4A (IntAct/BioGRID) [PMID 25814554]; SHD (IntAct/BioGRID) [PMID 25814554]; SMAD2 (IntAct) [PMID 18923419]; STAT5A (IntAct/BioGRID) [PMID 25814554]; TCF3 (BioGRID) [PMID 15280210]; YES1 (IntAct/BioGRID) [PMID 25814554].